# LINC02086

Organism: Homo sapiens
Source: Enrichr library lncHUB lncRNA Co-Expression
Set type: genes whose expression correlates most with the named gene across public RNA-seq samples
Resource: https://amp.pharm.mssm.edu/lnchub/

Genes (100):
IL22RA1, EFNA2, PDX1, MUC13, PPA1, CALML4, CDH17, COX19, EPCAM, CLRN3, STAMBPL1, BCL2L14, BCL2L15, CDK8, FERMT1, SLC26A6, TMEM63A, NEK3, NXPE1, ANKS4B, FUT5, AKAP1, TMEM45B, RNF43, PDSS1,
GPA33, NOXO1, XK, ATP10B, HKDC1, NOX1, HEPH, CDCA7, PLS1, CDX2, ASCL2, RUBCNL, HOXB9, NR1I2, MTMR11, MYH14, TOR4A, GPX2, NFE2L3, PARP4, ATP2C2, R3HDML, FAM3D, HNF4A, CEACAM5,
MNX1, GMDS, GUCY2C, MYO1A, PRELID2, ANKRD40CL, LLGL2, TSPAN8, SRPK1, MYO7B, MISP, CLIC1, CDX1, ACSL5, ETHE1, FUT3, POC1B, ST14, MST1R, ADAP1, TRIM31, SPMIP10, ARHGAP27, GPR35, SATB2,
SPIRE2, PIP5K1B, PROSER1, PRR15L, PLCB4, TAS2R38, EPHB2, TRIM15, LRATD1, POF1B, ANO9, EPS8L3, PKP2, SLC12A2, TRABD2A, B3GNT3, VIL1, CAPN10, USH1C, C5orf52, ETS2, PPP1R14D, LGALS4, RPIA, AXIN2
